Organism: Drosophila melanogaster
Source: Alliance of Genome Resources disease annotations
Evidence codes: IEA electronic annotation

Associated genes (1):
- IFT43 (Intraflagellar transport 43): implicated via orthology, IEA based on IFT43 (Hsa)

Disease: cranioectodermal dysplasia 3
A cranioectodermal dysplasia that has material basis in homozygous mutation in the IFT43 gene on chromosome 14q24.
Identifier: DOID:0080805
Synonyms: CED3
Parent terms: is a cranioectodermal dysplasia
